Transcription factor: PBX3 (PBX homeobox 3)
Species: Homo sapiens
Database: ChEA3, GTEx co-expression library
Content: the 300 genes whose expression follows the factor's most closely across GTEx samples

Co-expressed genes (299):
KLHDC8B, HAND2, CCND2, COMMD6, RNF150, LINC01778, ROR2, CBY1, HAND2-AS1, CHRM2, PTGFRN, NRK, NME4, LINC02691, PGM5, MEIS1, TSPAN18, MEIS2, BST2, MXRA7, CACNA1H, RARRES2, TMEM245, PLEKHA5, LINC01798,
RBPMS2, FOXP2, SGCE, CTNNAL1, TSHZ3, ZC4H2, PDZRN3, EDA, AMHR2, TBC1D19, DDR2, VSTM4, ADRB3, TACR2, NRP2, LINC00908, CD27-AS1, GASK1B, LAMB2, BAG2, ZNF503-AS2, RBBP7, KLHL23, NEK9, HAND1,
CCDC69, NKX3-2, PLA2G2C, PABPC5, NFATC4, LEMD1-AS1, HOXB-AS3, DENND2B, MGARP, SORBS2, ZNF626, TPM1, EML1, FBXL7, SLMAP, MTFR1L, LINC01797, LIMS2, TYW3, SAXO6, KANK2, CACNA1C, AS3MT, C1QTNF1-AS1, PPP1R12B,
INPPL1, HTR2B, EBF4, GUCY1A1, SMTN, ATP2B4, SCMH1, SYNM, LRMDA, LRCH2, SPOP, ACTG2, RDX, MAB21L2, MYLK, BMPR1A, ZBTB4, TBX3, SYDE2, DMPK, AKR1B1, FOXF1, EMILIN1, KLHL4, SLC16A2,
CNN1, USP51, RPL5, BAMBI, ARMCX4, ILK, C7, SRF, FENDRR, ZNF219, PPIAP46, LINC00887, ANAPC16, MAP3K15, MAP3K5, GJC1, NDUFA11, SIX5, TTC23, CILK1, LINC01807, ANKFY1, DAND5, RAP1A, EPHX1,
KCNK3, SLC5A7, MRPL33, MYL6, TTC8, CAB39L, ISCU, ZNF208, ZNF275, ZMYM3, PRDX3, ZNF503, C6orf89, LZTS2, METTL24, CTF1, CYB5B, MEIS1-AS2, SEMA3A, CCDC8, LINC01278, SLC16A9, KCNJ5, ZSWIM5, DHX35,
NECAB3, TTC28-AS1, SUPT20HL1, NRTN, GALM, MCOLN3, CSDC2, JAZF1, UBE2Q2, PKIG, SMS, MED22, HMGN3, ARMCX1, SMARCA1, MRPL49, STAR, CTPS2, CCDC9B, SSC5D, GASK1B-AS1, C2CD2, SMIM28, VLDLR-AS1, MAPKAP1,
DES, RBP1, LRRC3-DT, MMP21, FBXL22, CYP17A1, PLA2G5, SERTAD4-AS1, TMEM150C, GLI2, MYL9, TGFB1I1, TBC1D1, ST13, PLEKHO1, SOAT1, ZNF737, VLDLR, GFOD3P, TCEAL9, LINC02268, KLF3-AS1, CREBL2, KLHDC8A, FDXR,
MRGPRF, ZNF559, PBX1, RAB34, PALLD, SLC40A1, STON1, UROD, GATA6, RBPMS, CYB561A3, SIGLEC11, CC2D2A, CDPF1, HOXB2, HS1BP3, SLC29A1, VAPA, ABL1, GNS, KCNH2, SLC8B1, SAT2, PHF6, A2M-AS1,
ITGA1, MYOCD, FBXO8, PLA2G4A, CYP21A2, ANTXR2, CCDC102A, TSPAN12, SLC27A6, VEZF1, DVL3, TSHZ1, KCTD3, CYP11A1, RGN, GSTM2, ADCY5, RANBP3, RYK, SIMC1, SETDB2, KCTD7, NIBAN1, ZNF512, TOR1AIP1,
IGSF5, OBSL1, SEMA6A, HEMK2, RARB, ANGPTL1, P3H2, ELP1, HSD3B2, BABAM2, AAAS, ALAS1, MYH11, KCNMB1, TEAD2, SCML2, ZDHHC15, FOXL2NB, PHOX2B, MPHOSPH8, PABIR3, COX20, RASSF3, INAFM2, RNASEH2C,
COMMD10, BORCS7, HELQ, GALNT10, USP3-AS1, LINC00923, MBD5, NINL, WWTR1, ARMC9, TEAD3, CEP44, TMEM106B, FOXL2, DCP1B, SLC4A3, WWTR1-AS1, TMEM8B, TMEM221, HOXD13, PARP3, MANBAL, ZNF630, BTC
